Gene set: PMC4495416-srep12003-s1.pdf-64-MYPOP MYPOP
Species: Homo sapiens
Database: Enrichr library Rummagene transcription factors
Study: PMC4495416
Set type: gene sets mined from supplementary tables of open-access papers
Resource: https://rummagene.com/

Genes (23):
- TRMT1L (tRNA methyltransferase 1L)
- ECHDC1 (ethylmalonyl-CoA decarboxylase 1)
- CEP70 (centrosomal protein 70)
- RHBDL3 (rhomboid like 3)
- PABIR2 (PABIR family member 2)
- NRGN (neurogranin)
- E2F8 (E2F transcription factor 8)
- RRM2 (ribonucleotide reductase regulatory subunit M2)
- SSBP4 (single stranded DNA binding protein 4)
- GPD2 (glycerol-3-phosphate dehydrogenase 2)
- METAP1D (methionyl aminopeptidase type 1D, mitochondrial)
- COMMD8 (COMM domain containing 8)
- CHORDC1 (cysteine and histidine rich domain containing 1)
- SYNE3 (spectrin repeat containing nuclear envelope family member 3)
- HOXC13 (homeobox C13)
- MGST1 (microsomal glutathione S-transferase 1)
- NMRAL1 (NmrA like redox sensor 1)
- GPATCH4 (G-patch domain containing 4 (gene/pseudogene))
- RAVER2 (ribonucleoprotein, PTB binding 2)
- NOL11 (nucleolar protein 11)
- FAM81A (family with sequence similarity 81 member A)
- H2AZ1 (H2A.Z variant histone 1)
- TOMM22 (translocase of outer mitochondrial membrane 22)
